peptidyl-hypusine biosynthetic process
Candidozyma auris, Gene Ontology annotations

The modification of peptidyl-lysine to form hypusine, peptidyl-N6-(4-amino-2-hydroxybutyl)-L-lysine, an unusual amino acid synthesized post-translationally.

Identifier: GO:0008612
Synonyms: hypusine anabolism; hypusine anabolism from peptidyl-lysine; hypusine biosynthesis; hypusine biosynthetic process; hypusine biosynthetic process from peptidyl-lysine; hypusine formation
Parent terms: is a biosynthetic process; is a protein maturation
Aspect: biological process
Evidence codes: IEA electronic annotation

Genes annotated directly (2):
- CJI97_005470: acts upstream of or within, IEA
- CJI97_002691: acts upstream of or within, IEA
